Organism: Mus musculus
Source: Alliance of Genome Resources disease annotations
Evidence codes: IEA electronic annotation

Associated genes (1):
- Lamb1 (laminin B1): implicated via orthology, IEA based on LAMB1 (Hsa)

Disease: adult-onset leukoencephalopathy without lacunae
A leukodystrophy characterized by a diffuse vascular leukoencephalopathy without lacunar infarct and a hippocampal type of memory defect with onset in the sixth to seventh decade that has material basis in heterozygous mutation in the LAMB1 gene on chromosome 7q31.
Identifier: DOID:0070722
Synonyms: leukoencephalopathy without lacunae, adult-onset; LUCAO
Parent terms: is a autosomal dominant disease; is a leukodystrophy
